# Pyruvate Metabolism

Organism: Mus musculus
Source: PathWhiz, Enrichment Map gene sets
Note: members projected from human orthologs

Genes (21):
Acaca, Acat1, Acot12, Acss2, Acyp1, Akr1b1, Aldh2, Dlat, Dld, Glo1, Grhpr, Hagh, Ldha, Ldhd, Mdh1, Me1, Pck1, Pcx, Pdha1, Pdhb, Pklr

Identifier: PW000054
